Laryngeal Diseases
Homo sapiens, Enrichr library DisGeNET

Set type: genes associated with a disease
Resource: https://www.disgenet.org

Genes (55):
LYPD4 RAD50 DDC MMP2 MRE11 AVP THAP1 CCND1 TOR1A EGFR CDKN1A NFE2L2 TWSG1 MMP13 NME1 TRPV1 EIF4E APOA1 ADH1B CTTN RAD21 CDKN2B LBX1 CDKN2A SOX2
TGFA SLC25A20 MMP14 EBP ERCC5 BRCA1 FANCA CALCA MIR137 NLRP2 GABPA MLKL GSTT1 CYLD SLC12A9 MIR145 TERT GALC AKR1A1 SERPING1 TRAF4 TP53 TSC1 UGT1A7 WT1
ENTPD5 UGT2A1 SOD2 BRCA2 TRPA1
